Organism: Homo sapiens
Source: miEAA, GO Annotations indirect mature

microRNAs (22):
- hsa-miR-6797-5p
- hsa-miR-25-3p
- hsa-miR-139-3p
- hsa-miR-5698
- hsa-miR-4723-5p
- hsa-miR-4443
- hsa-miR-1-3p
- hsa-miR-939-5p
- hsa-miR-7111-5p
- hsa-miR-1343-5p
- hsa-miR-483-5p
- hsa-miR-6777-5p
- hsa-miR-6889-5p
- hsa-miR-6081
- hsa-miR-4468
- hsa-miR-1249-5p
- hsa-miR-6515-5p
- hsa-miR-6794-5p
- hsa-miR-6870-5p
- hsa-miR-4716-3p
- hsa-miR-3175
- hsa-miR-7850-5p

microRNA set: positive regulation of semaphorin-plexin signaling pathway involved in outflow tract morphogenesis (GO:2000764)
